oxidoreductase activity, acting on paired donors, with oxidation of a pair of donors resulting in the reduction of molecular oxygen to two molecules of water
Drosophila melanogaster, Gene Ontology annotations

Catalysis of an oxidation-reduction (redox) reaction in which hydrogen or electrons are transferred from each of two donors, and molecular oxygen is reduced to two molecules of water.

Identifier: GO:0016717
Parent terms: is a oxidoreductase activity, acting on paired donors, with incorporation or reduction of molecular oxygen
Child terms with annotated genes: acyl-CoA desaturase activity (9); sphingolipid delta-4 desaturase activity (1); plasmanylethanolamine desaturase activity (1); sterol desaturase activity (1)
Aspect: molecular function
Evidence codes: IEA electronic annotation

Genes annotated directly: enables, IEA (7):
CG15531, CG8630, CG9743, CG9747, Desat1, Desat2, Fad2

Further genes annotated to more specific terms (5):
- CG17928 (uncharacterized protein)
- Cyt-b5-r (Cytochrome b5-related)
- ifc (infertile crescent)
- Kua (Kua)
- nvd (neverland)
